ZNF684 (Homo sapiens): relations recorded in curated interaction databases

ZNF684 interacts with APP (BioGRID) [PMID 21244100, 21832049]; ASAH1 (IntAct/BioGRID) [PMID 28514442]; CLCC1 (BioGRID) [PMID 33961781]; FBXO7 (BioGRID) [PMID 27503909]; GAPDHS (IntAct/BioGRID) [PMID 28514442, 33961781]; MTMR4 (IntAct/BioGRID) [PMID 28514442, 33961781]; NAE1 (BioGRID) [PMID 33961781]; PHYKPL (IntAct/BioGRID) [PMID 28514442, 33961781]; PIN1 (BioGRID) [PMID 33961781]; POTEE (IntAct/BioGRID) [PMID 28514442, 33961781]; RABL6 (IntAct/BioGRID) [PMID 28514442]; TRIM28 (BioGRID) [PMID 33961781, 35271311].